microRNA set: regulation of dopamine secretion (GO:0014059)
Species: Rattus norvegicus
Database: miEAA, GO Annotations indirect mature

microRNAs (5):
- rno-miR-30e-5p
- rno-miR-292-5p
- rno-miR-30a-5p
- rno-miR-9a-5p
- rno-miR-135b-5p
